Organism: Homo sapiens
Source: ChEA3, ARCHS4 co-expression library
Content: the 300 genes whose expression follows the factor's most closely across public RNA-seq samples

Co-expressed genes (300):
ADCY9, FCGR2A, CCNL1, TMEM107, HES7, HINT3, WDR74, CSKMT, TAF1D, CDC5L, RABGGTB, ATP5MC3, NOP56, SCAND3, CTC1, S1PR3, UBAP2, EIF4A2, SIAE, ZNF638, NDUFS7, GNL3, RBMX, CCAR1, H4C2,
MAPK9, ARGFXP1, DACT3, NPM1P14, GNPTAB, DDX39B, H2AC19, H4C16, H2AC8, RPL23A, PAQR5, SLC38A6, PTCH2, SACK1A, TMC5, KCNMB4, DPP9, WDR31, PHB2, FSD2, BICC1, H3C15, H3C14, H2BC15, ALG14,
DBP, H2BC7, H4C1, TRMT44, H3C1, WBP1, H2BC6, H2BC5, ERICH3, H2BC26, H2AC4, H2AC12, RAB12, SHANK1, SETP5, BLTP3A, H2BC8, RBM20, RBPMS, H2BC4, EIF4A1, RPL17, MIGA1, PLEKHJ1, H3C8,
H3C12, RPL21, HMGN1P14, GGA1, H2AC21, BRAT1, H4C8, TTI2, GPR85, NOP58, ZNF354B, CDKL1, OSBPL10, DKC1, ZNF546, H3C7, H2AC17, DCUN1D3, H4C5, H4C9, SPPL2B, ZNF66, H2BC18, UST, PDE3A,
GGTLC3, FKRP, H3C13, NRSN1, H2BC27P, H2AC25, H2BC21, LRRC37A, H2AC11, H3C2, DDB1, SCUBE1, H4C14, POLR3A, COA5, PLCG2, EEF1A1P6, H2BC11, TRIO, TRIM43CP, H2BC10, H2BC3, H3C10, MTRNR2L4, MTHFD2P1,
RANBP1, RPL7L1, KIN, SULT1A1, BCDIN3D, H4C15, PPEF2, MT-CO1, FARP1, UBAP2L, RACK1, RPS3AP46, ATP6V0CP1, ABCB5, PGBD4, RPL3, EMX2, H2BC12L, H3C3, TRIM41, OAZ3, PLLP, PCNX2, NAIF1, MTRNR2L3,
LGR6, H2AC13, TEX101, H1-2, PDGFA, DNM1P47, GPR35, SENP2, IL6STP1, FASTKD4, ZSWIM1, KLLN, H3C6, MT-CO3, FOXK1, ASPN, H2BC17, MANF, SUZ12P1, LIN28B, TRIM72, PPP1R26P4, ZNF397, SLC31A2, NEK8,
H2AC6, SCUBE2, ZNF652, RBM14-RBM4, GLRX5, KRT8P20, GGTLC2, H2AC18, MAGED4, H1-4, SNHG33, NPM1P17, MT-ND4, RPGRIP1, RPL7A, IGKV2D-36, VEZF1P1, PLCD4, ST8SIA1, H4C11, HNRNPUL2-BSCL2, PDE2A, ZNF688, RNY4P13, NAV3,
FBXL17, ARGFX, PBX2P1, CICP9, ADRB1, RAB5CP1, HS6ST1P1, PFAS, IGHVIII-47-1, SPINK6, UBTFL9, SLC7A11, TNPO1, COX7C, RNASEH2B, RPL32, ZMYM2, PCBP1, RPS2P45, FAM90A17, PHKG1P4, H3C11, ZNF277, VDAC1P5, USF1,
GH1, RPL4, GDPGP1, RPL29, VN1R79P, OR5H15, RAB7A, BANF1, MTRNR2L1, MYO10, RPS18P1, TNRC6B, EEF1A1, NRBF2P5, SAPCD2P2, RELL1, RPL8, BTF3, H2BP1, KLHL11, SAPCD2P1, MT-ATP6, TTC39C, TMCO5A, EFR3B,
MT-CO2, HRC, KIAA0586, H2BC13, SHF, IGLVV-66, CACNA1A, SFI1, FAM149A, VDAC1P2, H2AC7, MYO3B, DNAJB5P1, PRMT7, HNRNPA1P54, SAMD13, WNT3, TRO, TAOK1, AACS, PARP1P1, SPTAN1, UBE2Q2P1, KCNJ2, MGA,
ZNF324B, CASTOR2, GLP2R, H2BP6, SCN10A, PPARA, KIF3B, WARS2P1, RBM15, TPI1P1, ATP5MC2, ARHGEF12, PRAC2, YIPF4, SNX18P14, SLC2A3P1, BLCAP, RPL23AP42, HEATR5A, REXO1L12P, ACOX1, BPNT1, WDR13, ZNRF2P3, GABARAPL3

Transcription factor: ZNF75A (zinc finger protein 75A)
